Organism: Homo sapiens
Source: GenCC gene-disease validity submissions

Genes (2):
- MT-TF (mitochondrially encoded tRNA phenylalanine): supportive (mitochondrial, Orphanet) PMID:34607911
- MT-TI (mitochondrially encoded tRNA isoleucine): supportive (mitochondrial, Orphanet) PMID:34607911

Disease: Gitelman-like kidney tubulopathy due to mitochondrial DNA mutation
Identifier: MONDO:0850089
